Organism: Rattus norvegicus (genes given as human orthologs)
Source: Harmonizome dataset MoTrPAC Rat Endurance Exercise Training
Set type: tissue sample
Association: gene-tissue sample association by differential expression of gene across tissue samples
Measurement: gene expression by RNA-seq

High expression (196):
SPTBN2, ELL2, SLC25A16, EPB41, SLC25A37, TINAGL1, CCNI, FN3KRP, FECH, SDC3, DENND5A, MEMO1, YBX2, ANK1, SPTB, ATP5F1B, PNPLA8, CETN3, DCUN1D1, SLC16A10, PTP4A2, CENPW, RSAD2, ARL2BP, SIK3,
EMB, USP15, MKI67, MXI1, MTMR3, SLC4A1, AP2A2, AMFR, RALBP1, CDR2, HK1, AGAP1, TMCC2, RNF187, SPTA1, CEP83, KMT5A, PIP5K1B, SVIP, DLST, SNCA, PTDSS2, ARHGEF12, UBE2O, RBM33,
AKT2, BCAS2, VOPP1, BOLA3, CEP89, PKN2, CAT, RB1CC1, ASNS, FOXO4, MICAL2, E2F2, TFDP2, TMF1, ARF5, RNF5, LIG4, PABPC1, UBE2R2, CDCA3, AGO2, BCL2L1, ACSL1, GCH1, RMND5A,
CNBP, REXO2, TSPYL1, CTSB, ITFG1, TRAK2, SLC25A20, ATOSB, PPM1A, DNAJB6, RIOK3, ARPP19, ABCB10, UBAC1, GLTP, MFF, COPS3, WIPI1, GPR4, ZFPM1, FAM89B, ETFBKMT, ISCA2, RAPSN, STRADB,
STXBP1, TSN, CHP1, TMEM183A, FAM117A, UNC45A, IFRD2, PLCL2, GABARAPL2, RAB6A, PABPC4, CIBAR1, HMBS, HBS1L, FIS1, TOP1, YPEL5, R3HDM4, ARHGEF37, GCLM, TMEM144, HAGH, TUBB4B, MAST2, FAM220A,
UBQLN4, RAB5C, NADK2, EEF2K, CREG1, TPRG1L, LPIN2, USF3, RNF123, BMP2K, DMTN, MMP15, CHAC2, ANP32E, MARCHF2, NEDD4L, LMNA, SERINC3, SPR, PLEKHO1, EEF1E1, RFFL, SLC6A9, SNX3, MAZ,
HMGCLL1, ISCU, PLEKHB1, HYPK, HINT1, TOM1L1, ST3GAL5, SPECC1, TPM1, PPP1R13B, FAM20C, SLC25A51, COX6A1, CUX1, PSME4, EPS15, PPP1CB, CTBP1, CEP104, NATD1, HAUS4, GPX4, TSG101, UBE2C, WDR26,
CELF1, UBE2M, NDUFA12, MAX, TK1, BAG6, TFRC, GFI1B, IQSEC1, WASF2, RMDN3, SMARCB1, HIPK1, DHRS11, TMEM127, MICAL3, CD59, ZFAND5, HEMGN, SMOX, GPCPD1

Low expression (37):
HNF1B, ATOH8, THRSP, CYP2A6, PNPLA2, CPS1, CTNNA2, ETNPPL, RARRES2, SIGLEC12, CYP4A11, TAT, FXYD1, SLC39A4, GHR, ALDH1L2, URAD, TMEM125, HJV, AASS, ENO2, SLC2A2, IGSF5, CHDH, RAB17,
WDR62, MT2A, CLMN, RHOD, FGFR4, ACSM1, ABCC6, CLCN1, SLC6A13, CREB3L3, ANGPTL8, SLC22A1

Set: t30-blood-rna_male_2w
rat tissue sample identified by [tissue]_[sex]_[age in weeks] (Molecular Transducers of Physical Activity Consortium)
